Set: GOCC_GAMMA_SECRETASE_COMPLEX
Species: Mus musculus
Database: MSigDB 2026.2.Mm, GO cellular component
Description: gamma-secretase complex
Exact source: GO:0070765

Members (8):
Aph1b, Psenen, Psen2, Aph1a, Psen1, Ncstn, Tmed10, Aph1c
